# regulation of double-strand break repair via homologous recombination

Organism: Arabidopsis thaliana
Source: Gene Ontology annotations
Aspect: biological process
Evidence codes: IBA biological aspect of ancestor; IEP expression pattern; IMP mutant phenotype

Any process that modulates the frequency, rate or extent of the error-free repair of a double-strand break in DNA in which the broken DNA molecule is repaired using homologous sequences.

Genes annotated directly (4):
- IDN2 (XH/XS domain-containing protein): acts upstream of or within, IEP PMID:28223440
- FDM2 (XH/XS domain-containing protein): acts upstream of or within, IEP PMID:28223440
- AT1G79950 (RAD3-like DNA-binding helicase protein): involved in, IMP PMID:25516598; IMP PMID:25595823; IBA
- FDM1 (XH/XS domain-containing protein): acts upstream of or within, IEP PMID:28223440

Further genes annotated to more specific terms (1):
AT1G08390

Identifier: GO:0010569
Parent terms: is a regulation of DNA recombination; is a regulation of double-strand break repair
Regulates: regulates double-strand break repair via homologous recombination
Child terms with annotated genes: negative regulation of double-strand break repair via homologous recombination (1)
